GO term: siRNA-independent facultative heterochromatin formation
Species: Candida dubliniensis CD36
Database: Gene Ontology annotations
Description: The formation of facultative heterochromatin into a heterochromatin domain, enriched in histone H3 methylated on lysine 9 (H3K9me), by a process independent of small interfering RNAs.
Identifier: GO:1902794
Synonyms: heterochromatin island assembly; heterochromatin island formation; siRNA-independent facultative heterochromatin assembly
Parent terms: is a facultative heterochromatin formation
Aspect: biological process
Evidence codes: IEA electronic annotation

Genes annotated directly (1):
- RRP6 (exosome component 3'-5' exonuclease): acts upstream of or within, IEA
